Signature: Lymphoma_Islam02_39genes
Species: Homo sapiens
Database: GeneSigDB
Description: Table 4. Selected lists from 391 differentially expressed genes in EBV transformed XLA2 B cells Affymetrix oligonucleotide arrays were used
Tissue: Lymphoma
Study organism: Human
Platform: affy_HG-U95Av2
Source paper: PMID 11920564, Table41

Genes (36):
HSPB1 RAB27A IL23A IL12RB2 TEAD4 ITGB1 GPR183 FYN CYP1B1 INSR PIK3CA RAB33A PTK2 BLK LILRA2 PTPRC NRIP1 HCK POU2AF1 CR2 CCR7 CD6 GEM BTG1 TCF7
JUND IL18R1 CBLB MEF2C ZNF217 RHOC STAT5A CD22 TCF3 CCL22 FGR
